Set: Regulation of Cardiac Muscle Contraction (GO:0055117)
Species: Homo sapiens
Database: Enrichr library GO Biological Process 2026
Set type: genes annotated to a Gene Ontology biological process
Resource: http://www.geneontology.org/

Genes (42):
- ADRA1A (adrenoceptor alpha 1A)
- ADRB3 (adrenoceptor beta 3)
- ANK2 (ankyrin 2)
- ATP1B1 (ATPase Na+/K+ transporting subunit beta 1)
- ATP2A2 (ATPase sarcoplasmic/endoplasmic reticulum Ca2+ transporting 2)
- BMP10 (bone morphogenetic protein 10)
- CALM1 (calmodulin 1)
- CALM2 (calmodulin 2)
- CALM3 (calmodulin 3)
- CAV3 (caveolin 3)
- CHGA (chromogranin A)
- GJA5 (gap junction protein alpha 5)
- HCN4 (hyperpolarization activated cyclic nucleotide gated potassium channel 4)
- JPH1 (junctophilin 1)
- JPH2 (junctophilin 2)
- JPH3 (junctophilin 3)
- JPH4 (junctophilin 4)
- KCNQ1 (potassium voltage-gated channel subfamily Q member 1)
- MYBPC3 (myosin binding protein C3)
- NKX2-5 (NK2 homeobox 5)
- NOS1 (nitric oxide synthase 1)
- NPPA (natriuretic peptide A)
- P2RX4 (purinergic receptor P2X 4)
- PDE4B (phosphodiesterase 4B)
- PDE4D (phosphodiesterase 4D)
- PIK3CG (phosphatidylinositol-4,5-bisphosphate 3-kinase catalytic subunit gamma)
- PLN (phospholamban)
- PRKACA (protein kinase cAMP-activated catalytic subunit alpha)
- RGS2 (regulator of G protein signaling 2)
- RNF207 (ring finger protein 207)
- RYR2 (ryanodine receptor 2)
- SCN10A (sodium voltage-gated channel alpha subunit 10)
- SCN5A (sodium voltage-gated channel alpha subunit 5)
- SLC8A1 (solute carrier family 8 member A1)
- SLC9A1 (solute carrier family 9 member A1)
- SMAD7 (SMAD family member 7)
- SRI (sorcin)
- STC1 (stanniocalcin 1)
- SUMO1 (small ubiquitin like modifier 1)
- TNNI3 (troponin I3, cardiac type)
- TNNI3K (TNNI3 interacting kinase)
- ZC3H12A (zinc finger CCCH-type containing 12A)
